TFDP3 (transcription factor Dp family member 3)
Homo sapiens, TFLink, small-scale evidence

Targets (2):
- E2F1 (E2F transcription factor 1): inferred by curator [TRRUST]; PMID 29087512, 23212661
- MAP1LC3B (microtubule associated protein 1 light chain 3 beta): inferred by curator [TRRUST]; PMID 22482402, 29087512
